GO term: regulation of autophagosome maturation
Species: Arabidopsis thaliana
Database: Gene Ontology annotations
Description: Any process that modulates the frequency, rate or extent of autophagosome maturation.
Identifier: GO:1901096
Synonyms: regulation of autophagic vacuole fusion; regulation of autophagosome fusion
Parent terms: is a regulation of macroautophagy; is a regulation of organelle organization; is a regulation of protein-containing complex disassembly
Regulates: regulates autophagosome maturation
Aspect: biological process
Evidence codes: IBA biological aspect of ancestor

Genes annotated directly (1):
- AT3G28430 (CLEC16A-like protein): involved in, IBA
